# Vasculitis of large artery

Organism: Homo sapiens
Source: DisGeNET, all sources
Class: Disease or Syndrome

Score 0.1 to 0.3 (2):
WAS, NOD2

Score below 0.1, mostly text-mined (19):
SMUG1, IL6, MTOR, PTX3, VEGFA, ANGPT1, CD28, CRP, CSF3, CTLA4, FGF2, FGF13, GSTM1, MMP9, PDCD1, SOAT1, VCAM1, CD274, COL18A1

UMLS: C4025218
